Organism: Homo sapiens
Source: Harmonizome
curated annotations of genes with biological processes

FLCN, FNIP1, HES1, HES5, NOTCH1, NUDT21 (regulation of pro-B cell differentiation; Any process that modulates the frequency, rate or extent of pro-B cell differentiation. (Gene Ontology, GO_2000973))
AGXT, CBS, CDO1 (cysteine catabolic process; The chemical reactions and pathways resulting in the breakdown of cysteine, 2-amino-3-mercaptopropanoic acid. (Gene Ontology, GO_0009093))
FBL, FBLL1, HEMK2, TRMT112 (peptidyl-glutamine methylation; The addition of a methyl group to a glutamine residue in a protein. (Gene Ontology, GO_0018364))
ABCA3, ABCA7, APOA1, APOE (regulation of phospholipid efflux; Any process that modulates the frequency, rate or extent of phospholipid efflux. (Gene Ontology, GO_1902994))
BMPR1A, BMPR2, HEY2, TGFBR2, ZFPM1 (tricuspid valve morphogenesis; The process in which the structure of the tricuspid valve is generated and organized. (Gene Ontology, GO_0003186))
TPRX1, TPRX2, TPRXL (maternal-to-zygotic transition of gene expression)
NMT1, NMT2, NTMT1, RNF113A (peptidyl-glycine modification; The modification of peptidyl-glycine. (Gene Ontology, GO_0018201))
NOP53, VCP (regulation of protein K63-linked deubiquitination; Any process that modulates the frequency, rate or extent of protein K63-linked deubiquitination. (Gene Ontology, GO_1903004))
ACTN3, MLXIPL, PDE12, PPIF (negative regulation of oxidative phosphorylation; Any process that decreases the frequency, rate or extent of the chemical reactions and pathways resulting in the phosphorylation of ADP to ATP that accompanies the oxidation of a metabolite through the operation of the respiratory chain. Oxidation of compounds establishes a proton gradient across the membrane, providing the energy for ATP synthesis. (Gene Ontology, GO_0090324))
AIMP1, CRH, FFAR4, IL6, PASK, SYT7 (regulation of glucagon secretion; Any process that modulates the frequency, rate or extent of the regulated release of glucagon. (Gene Ontology, GO_0070092))
EGR1, PDGFB (cellular response to mycophenolic acid; Any process that results in a change in state or activity of a cell (in terms of movement, secretion, enzyme production, gene expression, etc.) as a result of a mycophenolic acid stimulus. (Gene Ontology, GO_0071506))
BCO1, BCO2 (carotene catabolic process; The chemical reactions and pathways resulting in the breakdown of carotenes, hydrocarbon carotenoids. (Gene Ontology, GO_0016121))
TENT4B, ZCCHC7 (ncRNA polyadenylation)
METTL18, SETD3 (peptidyl-histidine methylation)
AK5, CMPK1, DHODH, PRPS1, SLC4A7 (pyrimidine nucleotide biosynthetic process; The chemical reactions and pathways resulting in the formation of a pyrimidine nucleotide, a compound consisting of nucleoside (a pyrimidine base linked to a deoxyribose or ribose sugar) esterified with a phosphate group at either the 3' or 5'-hydroxyl group of the sugar. (Gene Ontology, GO_0006221))
GATA1, ZFPM1 (regulation of definitive erythrocyte differentiation; Any process that modulates the rate, frequency, or extent of definitive erythrocyte differentiation. Definitive erythrocyte differentiation occurs as part of the process of definitive hemopoiesis. (Gene Ontology, GO_0010724))
SLC39A12 (embryonic epithelial tube formation; The morphogenesis of an embryonic epithelium into a tube-shaped structure. (Gene Ontology, GO_0001838))
CDKN1A, CDKN1B (regulation of cardiac muscle tissue regeneration)
NDUFA9 (ubiquinone-6 biosynthetic process)
TLR1, TLR2, TLR6 (detection of bacterial lipopeptide; The series of events in which a bacterial lipopeptide stimulus is received by a cell and converted into a molecular signal. (Gene Ontology, GO_0070340))
IPO5, KPNB1, RPL17 (ribosomal protein import into nucleus; The directed movement of a ribosomal protein from the cytoplasm into the nucleus, across the nuclear membrane. (Gene Ontology, GO_0006610))
FLOT1, RFTN1 (dsRNA transport; The directed movement of dsRNA, double-stranded ribonucleic acid, into, out of or within a cell, or between cells, by means of some agent such as a transporter or pore. (Gene Ontology, GO_0033227))
STC1 (negative regulation of renal phosphate excretion; Any process that stops, prevents or reduces the frequency, rate or extent of renal phosphate excretion. (Gene Ontology, GO_1903403))
SERPINE1 (positive regulation of odontoblast differentiation)
PARK7 (protein deglycation, methylglyoxal removal)
C1QA, C1QB, C1QC, C1R (complement activation, classical pathway; Any process involved in the activation of any of the steps of the classical pathway of the complement cascade which allows for the direct killing of microbes, the disposal of immune complexes, and the regulation of other immune processes. (Gene Ontology, GO_0006958))
SLC26A6 (oxalic acid secretion; The controlled release of oxalic acid, ethanedioic acid, by a cell or a tissue. (Gene Ontology, GO_0046724))
CBS, CTH, GGT1 (cysteine biosynthetic process; The chemical reactions and pathways resulting in the formation of cysteine, 2-amino-3-mercaptopropanoic acid. (Gene Ontology, GO_0019344))
ASB2, BIN2, DBNL, FARP2, SH3PXD2B (podosome assembly; The aggregation, arrangement and bonding together of a set of components to form a podosome, an actin-rich adhesion structure characterized by formation upon cell substrate contact and localization at the substrate-attached part of the cell. (Gene Ontology, GO_0071800))
RALBP1 (glycoside transport; The directed movement of a glycoside into, out of or within a cell, or between cells, by means of some agent such as a transporter or pore. (Gene Ontology, GO_1901656))

Collection: GO Biological Process Annotations 2023
